Organism: Dictyostelium discoideum
Source: Gene Ontology annotations
Aspect: molecular function
Evidence codes: IBA biological aspect of ancestor

Genes annotated directly (1):
- sir2E (NAD(+)-dependent deacetylase, silent information regulator protein family protein): enables, IBA

GO term: protein-glutaryllysine deglutarylase activity
Catalysis of the reaction: N(6)-glutaryl-L-lysyl-[protein] + NAD+ + H2O = 2''-O-glutaryl-ADP-D-ribose + nicotinamide + L-lysyl-[protein].
Identifier: GO:0061697
Parent terms: is a NAD-dependent protein lysine deacylase activity
